GO term: substrate localization to autophagosome
Species: Homo sapiens
Database: Gene Ontology annotations
Description: The localization process by which an autophagic substrate is delivered to a forming autophagosome.
Identifier: GO:0061753
Synonyms: substrate sequestration to autophagosome; substrate sequestration to phagophore
Parent terms: is a establishment of localization in cell; part of autophagosome assembly
Aspect: biological process
Evidence codes: IDA direct assay; IEA electronic annotation; IMP mutant phenotype

Genes annotated directly (3):
- TOM1 (target of myb1 membrane trafficking protein): involved in, IMP PMID:23023224
- IRGQ (immunity related GTPase Q): involved in, IDA PMID:39481378
- SMURF1 (SMAD specific E3 ubiquitin protein ligase 1): involved in, IMP (has target start location mitochondrion; part of type 2 mitophagy) PMID:22020285

Genes annotated directly: involved in, IEA (5):
RETREG2 RETREG1 STBD1 RETREG3 BNIP3
